GO term: mitochondrial alpha-ketoglutarate transmembrane transport
Species: Macaca mulatta
Database: Gene Ontology annotations
Description: The process in which alpha-ketoglutarate is transported across a mitochondrial membrane, into or out of the mitochondrion.
Identifier: GO:1990550
Synonyms: mitochondrial 2-oxoglutarate transmembrane transport
Parent terms: is a alpha-ketoglutarate transport; is a carboxylic acid transmembrane transport
Aspect: biological process
Evidence codes: IEA electronic annotation

Genes annotated directly (1):
- SLC25A21 (solute carrier family 25 member 21): involved in, IEA
